negative regulation of mitochondrial fusion
Canis lupus familiaris, Gene Ontology annotations

Any process that decreases the frequency, rate or extent of merging of two or more mitochondria within a cell to form a single compartment.

Identifier: GO:0010637
Parent terms: is a regulation of mitochondrial fusion; is a negative regulation of organelle organization; is a negative regulation of developmental process
Regulates: negatively regulates mitochondrial fusion
Aspect: biological process
Evidence codes: IBA biological aspect of ancestor; IEA electronic annotation

Genes annotated directly (1):
- VAT1 (vesicle amine transport 1): involved in, IBA; IEA

Genes annotated directly: involved in, IEA (4):
BNIP3 C3orf33 HUWE1 OMA1
